mitotic recombination
Canis lupus familiaris, Gene Ontology annotations

The exchange, reciprocal or nonreciprocal, of genetic material between one DNA molecule and a homologous DNA region that occurs during mitotic cell cycles.

Identifier: GO:0006312
Parent terms: is a DNA recombination
Child terms with annotated genes: telomere maintenance via recombination (7); resolution of mitotic recombination intermediates (3)
Aspect: biological process
Evidence codes: IBA biological aspect of ancestor; IEA electronic annotation

Genes annotated directly (1):
- ERCC4 (ERCC excision repair 4, endonuclease catalytic subunit): involved in, IBA

Genes annotated directly: involved in, IBA; IEA (7):
- MSH3 (mutS homolog 3)
- A0A8I3NG29
- RAD52 (RAD52 homolog, DNA repair protein)
- MSH2 (mutS homolog 2)
- RAD51 (RAD51 recombinase)
- ERCC1 (ERCC excision repair 1, endonuclease non-catalytic subunit)
- DMC1 (DNA meiotic recombinase 1)

Further genes annotated to more specific terms (7):
- GEN1 (GEN1 Holliday junction 5' flap endonuclease)
- MUS81 (MUS81 structure-specific endonuclease subunit)
- RAD50 (RAD50 double strand break repair protein)
- RAD51C (RAD51 paralog C)
- TEP1 (telomerase associated protein 1)
- XRCC1 (X-ray repair cross complementing 1)
- XRCC3 (X-ray repair cross complementing 3)
